NONHSAG047455
Homo sapiens, miEAA, NPInter precursor

microRNAs (3):
hsa-mir-216b, hsa-mir-98, hsa-mir-206
